mmu-miR-720
Mus musculus, Enrichr library TargetScan microRNA 2017

Set type: predicted targets of a microRNA
Resource: http://www.targetscan.org/

Genes (406):
Aak1 Acoxl Actn2 Adat2 Add3 Afdn Ahdc1 Ak2 Aldh3a2 Amer3 Ammecr1 Angel2 Angptl7 Ank Ank2 Ankrd34a Anks1b Anp32e Apol7a Aqp4 Aqp6 Arfgef1 Arhgef7 Arid1a Arid2
Arl4c Asb4 Atp2a2 Atp5f1b Atp9a Atxn1 B3galt2 Bad Bcl9l Bcr Bend4 Bloc1s4 Bmf Brd3 Btbd9 C12ORF75 C15ORF40 C15ORF52 C15ORF62 C16ORF74 C1ORF115 C1ql2 C22ORF46 C8ORF74 C9ORF170
C9orf72 Cacna1b Caln1 Camk2d Camta1 Casz1 Cat Ccn2 Ccnd2 Ccnf Ccpg1 Ccsap Cd52 Cd80 Cdx2 Cenpf Cenpm Cerk Cfap263 Chst15 Cish Cldn10 Clec4f Clybl Cmtm6
Cog5 Col4a1 Coro2a Cpe Cpeb3 Crb2 Creb3l2 Creb5 Crlf3 Cry2 Csnk2a2 Csrnp3 Cul4a Cyld Dalrd3 Dbt Dcun1d4 Derl1 Dhx38 Dio3 Disc1 Dlgap2 Dmrt1 Dnmt3a Dok2
E2f2 E2f3 Ebf1 Efna5 Elf3 Eme1 Emp2 Emsy En2 Epg5 Epha5 Ermap Ero1b Eya3 Fam13c Fam171a1 Fam3c Fam43a Fam78a Fam81a Farp1 Fat3 Fbln5 Fbxl18 Fbxl5
Fbxo24 Fcgr2b Ffar4 Fgf18 Fjx1 Flot2 Flvcr2 Fnbp1l Fyn Gabbr2 Gadd45a Galnt1 Gdap1l1 Gipc2 Gjc2 Gnl2 Gns Gpatch3 Gpc6 Gpr17 Gpr26 Grik2 Grm1 Habp4 Hcar1
Hes7 Hif1an Hipk1 Hlcs Hmbox1 Hoxb8 Hpcal4 Hras Hspa12a Hunk Igfbp5 Iglon5 Igsf11 Il22 Ints1 Islr2 Isy1 Jade1 Kbtbd12 Kcna4 Kcnc1 Kcng1 Kcnk2 Khdc4 Klf3
Klf9 Klhdc10 Klhl30 Klhl5 Klk15 Kremen2 Krt19 Larp4b Lhx3 Lig1 Lipg Lnx1 Lratd1 Lrrc74a Macf1 Map4k4 Map6 Map9 Marcks Mcm6 Med20 Megf10 Meis2 Mfsd11 Mgrn1
Midn Mlec Mpz Mras Ms4a15 Msl1 Mthfr Mturn Mylip Mynn Myo5b Myom1 Mzt1 Naa25 Nacc2 Ncan Ncmap Ndel1 Ndfip1 Ndufa2 Nectin4 Nell2 Nfatc1 Nipa1 Nme5
Notch2 Nptxr Nrn1 Ntrk2 Nudt16 Nudt17 Nufip2 Nus1 Oat Olfm1 Ormdl3 Osmr Pacc1 Pacsin2 Pals1 Paqr7 Pard6b Pax2 Pclo Pcsk6 Pcsk9 Pcyt1b Pde4d Pde7b Pdgfa
Pdk1 Pdk3 Pds5a Pgap6 Pgrmc2 Phc1 Phyhip Pign Pip4k2a Pipox Pkhd1l1 Pknox1 Pla2g12a PLAC4 Plekha6 Plekhm3 Plrg1 Plxdc1 Pml Pmp2 Pold3 Pon2 Ppfia4 Ppp1r12b Ppp1r37
Ppp6r1 Prickle4 Prss22 Prss23 Psme3ip1 Ptafr Ptbp3 Pter Ptpn11 Ptprt Pwwp2a Rab11a Rab3b Rap1gap2 Rasgrp4 Rbm24 Rbm41 Recql5 Rftn1 Rmnd5a Rnasek Rnf103 Rnf125 Rnf20 Rnf7
Rpia Rrp7a Rtl5 Rtn4rl1 Sall3 Samd4b Samd7 Sbk1 Scarb2 Scn4b Sdc3 Sel1l Selenbp1 Selplg Sema3e Sema6d Serac1 SERPINA1 Sft2d3 Sh3bgrl Sh3rf3 Shisa9 Sidt2 Sike1 Six6
Slc12a4 Slc13a3 Dda1 Slc23a1 Slc25a21 Slc25a30 Slc39a10 Slc66a2 Slc6a2 Slc6a5 Slc7a5 Smurf1 Snrpd2 Sntb2 Snx18 Sobp Socs4 Socs5 Sox3 Sptlc3 Srgap1 Srp9 St6galnac4 Stat5b Syde2
Tardbp Tars3 Tbx2 Tcf7l2 Tgif2 Them6 Thy1 Tjp2 Tlr8 Tm4sf4 Tmem186 Tmem192 Tmem245 Tmem87a Tnfrsf19 Tnfrsf9 Tox2 Tpm4 Trim25 Trim67 Tsga13 Tshz2 Tspyl2 Tssk6 Ttc23
Twist1 Twsg1 Ube2g1 Ubxn4 Uhrf1 Unc5b Unc93b1 Upf1 Usp12 Usp13 Usp28 Usp42 Usp51 Vangl1 Vps45 Vps4b Wdr7 Wdtc1 Wipf2 Wipf3 Zbtb44 Zbtb45 Zbtb47 Zbtb7a Zc3h12c
Zc3hav1 Zfand1 ZNF576 ZNF644 ZNF781 Zscan20
